Organism: Homo sapiens
Source: Rat Genome Database disease ontology annotations
Evidence codes: EXP inferred from experiment; IAGP association of genotype and phenotype

Genes annotated directly (1):
- CD59: EXP from CTD; IAGP from ClinVar; IAGP from OMIM; 2 more

Disease: CD59 Deficiency
Identifier: DOID:9001643
Synonyms: HACD59; HEMOLYTIC ANEMIA, CD59-MEDIATED; HEMOLYTIC ANEMIA, CD59-MEDIATED, WITH OR WITHOUT IMMUNE-MEDIATED POLYNEUROPATHY; HEMOLYTIC DISEASE OF FETUS OR NEWBORN DUE TO ISOIMMUNIZATION; PRIMARY CD59 DEFICIENCY
Parent terms: is a hemoglobinuria; is a hemolytic anemia
